Organism: Mus musculus
Source: ChIP-Atlas target genes
Method: ChIP-seq peaks within 1 kb of the transcription start site, averaged over public experiments; at most 1,000 genes are listed

Genes ranked by mean peak score (1000):
Kdm2b Rnf169 Rras2 Garin5a Emc10 Utp14b Acsl3 Zfp658 Nsf Polr2a Vamp1 Phlpp1 Esrra Fbxo47 Arpc5 Plekhg2 Blcap Tet2 Atp1b2 H2bc4 H2ac6 Mndal Psmb3 Prkrip1 Jag2
Poldip3 Mettl4 H3c13 H2bc18 Ahcy Ifi203 H2bc24 H2bc23 H2ac24 H2ac23 Arpc3 H2bc22 H2ac22 Srm H2ac25 Alyref2 Zcwpw1 Mepce Gabpb2 Egln2 H3c3 H2bc3 Fam219a Dnai1 Cables2
Thra H3c6 Sntb2 Pank4 Crlf2 Cbfa2t3 Nfe2l1 H2bc14 H2bc6 Polm Gabarapl2 Parp2 Cr1l Wipi2 Tef Atad1 Tti2 Tspoap1 Ell Eapp Plppr2 Abtb2 H2ac19 H2ac18 H2ac4
Prrc2a Spi1 Stat3 Tut1 H2bc7 H2ac7 Ercc2 Ints6 Gnb1l Kif20a Brd8 Per2 Ints6l Rgl1 Fnbp4 Tlr9 Ccdc107 Paf1 Med29 Pim2 Mta2 E2f3 Entpd1 St7 Rel
H4f16 Fbxo48 Tnrc6c Pou2f1 Bcl2l12 Diaph1 Med16 Rras Osbpl2 Cd2bp2 Rdm1 Zfp263 Prox2 Jund Plcd3 Fkbp5 Grcc10 Atf7ip Arpc5l Pwp1 Gadd45a H3f3b Clcn3 Zfp566 Ube2s
Opa3 Egr2 Srebf2 Tmem259 Etv5 Oas1c Oas1b H2bc8 H2ac8 Rab3a Asmt H2bc27 Sinhcaf Nedd9 H2bc21 H2ac21 H2ac20 Hmgb3 Ocel1 Trim27 Map4k1 Eif3k Trp53inp2 Kctd9 Cdca2
Elf1 Asb1 Wdr43 Gtpbp1 Sbno2 Fgd3 Il4ra F8a Fyco1 Pou6f1 Dip2a Traf3ip2 Lrp10 Pknox1 Abhd11 Tex14 Pbld2 Hnrnph3 Mtmr6 Gtf3c6 Cacfd1 Prdx3 Ibtk Wwc2 Dlx1
Pcna Cpsf6 Slamf6 Tln1 Creb3 Krt222 Trim12a Lgr4 H2bc12 H2ac12 Trim12c Kctd12 Cic Pim1 Ypel3 Prdm10 Tspan13 Numbl Spib Art5 H2bc11 H2ac11 Ppfibp2 Sod2 Oasl1
Slfn2 Praf2 Utp6 Sfxn5 Tnrc6b Kash5 Blvrb Fam117a Mfn1 Srf Orai1 Arhgap15 Acbd4 Zfp984 Zfp964 Fhit Taf1c Gpd2 Ubald1 H3c14 Itsn1 Cryzl1 Hs3st3b1 Wdr5b H3c15
Ptprj Akt2 Cmah Rnf2 Map2k7 Cstad Zhx2 Washc2 Slc25a12 Fcrl1 Gas2 Lrrc56 Hras Sesn3 Trappc6a Bloc1s3 Mafa Hebp1 Actn4 Trim5 Hspa2 Ehd4 Sugp2 Armc6 Rps3
Hsd11b1 Lpcat1 Swap70 Hdac9 Ascc1 Anapc16 Oaz2 Spred2 Cfap58 Ly96 Mxd4 Mars1 Ly86 Zfp781a Zfyve26 Rad51b Lcorl Trim14 Lyn Gdpgp1 Cib1 Cnnm4 Tmem39a Dhx37 F9
Zbtb44 Hivep1 Tbc1d10b Mylpf Mynn Zfp408 Tent5a Smpd3 Grm6 Cabcoco1 Ift172 Tmem39b Zbtb38 Zfhx2 Ywhag Ugcg Miip Fv1 Mlkl Hivep2 Dpysl2 Pik3cg Fam98a Hexim2 Cd74
Gxylt1 Pold4 H3c1 H1f1 Tubg1 Retreg3 Mrps14 Rpl37a Blnk Zswim6 Tmem256 Nlgn2 Dad1 Abhd4 Map4k4 Nphp4 Kcnab2 Fmnl3 Slco5a1 Hip1r Tmem131l Hjurp A730008H23Rik Chd4 Glipr1
Tor4a Kcnj1 Pde4b Pcif1 Pde8a Sap30 Kcnmb3 Casp7 Adnp Mmp17 Uqcc2 Smad2 Grpel2 Prkcb Rapgef6 Ppme1 C2cd3 Nmt2 Rilpl2 Creb3l1 Uvssa Akr1b10 Naa35 Fdxr Yif1b
Slc39a10 Mettl14 Ccnt2 Urm1 A630001G21Rik Hmga1b Hmga1 Mbnl1 Ly6a Cops3 Commd4 Tcf12 Mideas Bcl9 Ripor2 Tax1bp3 Emc6 Gm2a Adnp2 Cenpb Zfp428 B3gat3 Mef2b Kmt2a Mad2l1
Cenatac Etfrf1 Dnai7 Gid8 Dido1 Pkmyt1 Setdb1 Ebf1 Nt5c3 Sytl3 Yars1 S100pbp Hic2 Nap1l4 Clec12a Bcl10 Dact3 Prpsap2 Mrpl45 Ccdc50 Klhl15 Oser1 Itpr3 Cep120 Ep400
Zup1 Lpar5 Actr3 St3gal2 Ttc27 Ccdc63 Cbx4 Klhl14 Ing4 Atf2 Supt4a Slc30a5 Sh3bp5 Leng9 Tdg Cox18 Ngdn Exd2 Pax6 Tmem50b Atox1 Cdt1 Sde2 Sp4 Arhgef2
Nlrc4 Med6 Lsm14b Phc2 Txndc12 Cdca7 Btf3l4 Ralgapa2 Ddx24 Gpr108 Cfap20 Mtch2 Aph1a Birc6 Cd79b Khdrbs1 Arnt Pnpla6 Rad21 Ndst1 Setx Prkacb Metap1 Oard1 Nfya
Lipg Irak3 Zfp189 Mrpl50 Mief1 Tmsb4x Cenpu H4c3 St6gal1 Fzr1 Kcnab3 Smug1 Zfp160 Hpgds Zfp317 Chmp7 Zfp36l1 Anapc15 Tcte3 Dynlt2a2 Dynlt2a3 Wdfy2 Lpin1 Stxbp3 Ermardl1
Cyfip2 Ilf3 Nup107 Susd3 Rpia E2f2 Hmg20b Rpp14 Htd2 Cnot10 Myl12b Med17 Sspn U2surp Odad4 Cabyr Zfp524 Fiz1 Sema3f Kansl1l Serf2 Pcmtd1 Tshz1 Ing5 Usp20
Cherp BC005624 Sec61a1 Snrnp70 Heatr1 Lonp1 Catsperd Mtarc2 Krr1 Rgs9 Adss Usp36 Msh6 Tmem41b Nolc1 Rngtt Eppk1 Sox12 Ano10 Tmem198b Rer1 Morn1 Dnajc14 Gatd1 Phf7
Pgam1 Hsp90ab1 Cltc Bap1 Gm6712 Hsdl2 B2m Tomt Lamtor1 Zfp719 Mapk8 A130010J15Rik Katna1 Smc6 Gen1 Copg1 Sec61g Atg16l1 Timm21 Rab22a Fbxo15 Kifc1 Sfxn2 Arl3 H2aj
Itprid2 Eef1g Htra2 Arhgap12 Alg10 Brd10 Ermard Zpbp2 Nat10 Usp32 Mrpl10 Lrrc46 Birc5 Pop7 Npat Atm Slain2 Zw10 Slc35b1 Zfp91 Lpxn Spg11 Nub1 Ndufs8 Avl9
Isy1 Ublcp1 Utp3 Ube2d3 Tsga10 Zdhhc12 Slc12a2 Atp6v1c1 Mob1a Strn Lrrc61 Tmem123 Prr14l Gpatch2l Fbxw7 Pkd1 Tnfaip1 Ift20 Otud1 Trappc5 Tle3 Mdc1 Tbc1d23 Ankrd55 Xpc
Lsm3 Irf2 Zfp512 Wdr77 Atp5pb Tssc4 Sh3glb1 Inpp5a Ppp1cb Napsa Fnip2 Cwf19l2 Anapc4 Top1 Card11 Ndufb3 Hycc2 Cyrib Slc22a5 Cpd Rab24 Prelid1 Mob4 Clpx Mrpl17
Fam220a Mmaa Atp6v0d1 Pik3ca Ube2n Actr2 Vps29 Rad9b Atp6v0c Tmppe Ndel1 H2-Ob Snrnp200 Nme1 1810024B03Rik Gpn3 Fam216a Tollip Ctsd Rbm25 Ube4b Eif5a Phb1 Ska2 Prr11
Pabpc1 Slc35a5 Atg3 Itgb1bp1 Cpsf3 Gm27021 Emc8 Cox4i1 Tcaim Clic4 Prune1 Mindy1 Ranbp3 Txndc11 Afg2a Nudt6 Kifc5b Rsbn1 Miga2 Maf Fam76a Adam10 Usp28 Ubac1 Otud6b
Nup133 Cmc2 Cenpn Camsap1 Khsrp Ermardl2 Ubxn1 Mknk1 Pramel12 Abcf2 Anxa5 1810062G17Rik Rad23b Haus6 Tox4 Rab2b Riok2 Usp6nl Tmem184c Rmnd1 Dcph1 Pgrmc2 Smyd3 Pole4 Rpl22l1
Rasgrp3 Ubap2l Rheb Ltap1 Cdk4 Acta2 Maz Rpl31 Psmd8 Tcta Rhoa Dctn6 Tasor2 Spty2d1 Limk1 Ttc16 Tmem33 Ptrh1 Llgl2 Letm2 Sh3gl1 Gadd45g Derl1 Cxcr5 Abcc6
Bard1 Npc2 Isca2 Trappc8 Abcf3 P2ry10 Nampt Zfp664 Tomm40l Ccdc92 Icmt Rab33b Ntmt1 Hinfp Gpr34 D16Ertd472e Tbc1d15 Tpmt Kdm1b H1f4 Cntrl Tle4 Slc1a5 Sertad1 Rbx1
Dtx4 Slc25a11 Rnf167 Stat4 Por Ccnt1 Golga5 Wdr20 Spsb3 Psmb2 Nubp2 Mfsd8 Uspl1 Ppp1r11 Acsl1 Cks2 Zbtb32 Psma6 Inpp5k Pcx Dnajc4 Mtmr14 Cct2 Akirin2 Polr2h
Lims1 Clcn2 Arf4 Chrnb1 Nbeal1 Erlin2 Dennd4a Dnlz Nup58 Rabif Rnps1 Dhx33 Ddit3 Pigm Abcb9 Nr1h2 Mrpl24 Lamtor3 Hibch Katnbl1 Mphosph6 Il18 Bco2 Pitpnb Inpp5f
Eif4e Trmt2a Ranbp1 Usp38 Sec23a Abhd18 Ubr4 Nop58 Cstf2t Strada Shb Pofut2 Gpr155 Gatd3a AW549877 Wbp1l Zfp608 Ankrd37 Med26 Glg1 Rock1 Hspe1 Hspd1 Med31 4930563E22Rik
Upf1 Sirt6 Poc5 Ankrd24 Ssu72 Scamp3 Cdc34 Ubash3b Shprh Pogz Stk38l Psmc4 Exosc5 Bckdha Kbtbd3 Aasdhppt Tufm Ahi1 Mettl17 Zfp207 Celf6 Fnbp1 Hibadh Plekhm1 Abcf1
Acin1 1700123O20Rik Spsb1 Ing1 Brpf1 Ammecr1l Tfg Eif2s1 Atp6v1d 1700012B09Rik Ccdc86 Rsrc2 Kntc1 Dbnl Dnajc13 Sft2d1 Esyt2 Ankrd42 Sart3 Nfxl1 Iscu Bcl2l11 Tnik Zbtb10 Csnk1a1
Zfp933 Cacybp Nucb1 Rffl Atp9a Ddx10 Cdv3 Nup50 Pias1 Ubxn6 Hdgfl2 Rps26 Casp8ap2 Dyrk1b Parp6 Hspbp1 Nup214 Ap2s1 Prex1 Pnkd Aamp Slc9a6 Skic2 Nelfe Chmp5
Bag1 Eif4b Morc3 Abhd17a Cyth1 Ptpn4 Nrarp Mbd1 Aacs Zfp120 Cfap97 Ube3c Gins2 Senp8 Rps12 Myo9a Ippk A430005L14Rik Sptlc1 Man1b1 Guk1 Camk2a Stag1 Gpr19 Snd1
Tbc1d1 Chmp1b Anapc10 Abce1 Stk32c Smg1 Lrrc27 Hnrnph1 Cd180 Ppp6r1 Plpp1 Get4 Pold2 Orc4 Mbd5 Mmd Cactin Ranbp2 Cnpy3 Epg5 Ddx41 Zfp28 Thap12 Tcp1 Mrpl18
Ube2q1 Larp1b Usp12 Sys1 Sirt2 Paxx Nfkbib Eps15l1 Zfp869 Lonp2 Cdkn2aip Tspan14 Hdac5 Gss Plrg1 Def6 Micu1 Nup54 Fam32a Prpf38a Orc1 Mcfd2 Gmcl1 Zfp930 Zfp473
Vrk3 Opn3 Wdr19 Arid3b Adrm1 Tut7 Slc18a1 H2az2 Atp6v1b2 Rpl27a Pgghg Fbrsl1 Ppp2ca Wwox Usf1 Rhebl1 Naa40 Dnpep Prkar1b Itpkc Dnaaf5 Slc25a32 Dcaf13 Nadk Hsp90aa1

Factor: Pou2f2 (POU domain, class 2, transcription factor 2)
